# Palmoplantar keratoderma, Nagashima type ORPHA:140966

Organism: Homo sapiens
Source: Enrichr library Orphanet Augmented 2021
Set type: genes associated with a disease
Resource: http://www.orphadata.org/

Genes (101):
- AC004231
- ADGRF4 (adhesion G protein-coupled receptor F4)
- AHNAK2 (AHNAK nucleoprotein 2)
- ANXA2 (annexin A2)
- ANXA2P2 (annexin A2 pseudogene 2)
- ANXA8 (annexin A8)
- ANXA8L1 (annexin A8 like 1)
- APCDD1L (APC down-regulated 1 like)
- ARSJ (arylsulfatase family member J)
- BNC1 (basonuclin zinc finger protein 1)
- CAV1 (caveolin 1)
- CAV2 (caveolin 2)
- CD59 (CD59 molecule (CD59 blood group))
- CLCA2 (chloride channel accessory 2)
- COL17A1 (collagen type XVII alpha 1 chain)
- CPA4 (carboxypeptidase A4)
- CRCT1 (cysteine rich C-terminal 1)
- CST6 (cystatin E/M)
- EMP1 (epithelial membrane protein 1)
- EVA1A (eva-1 homolog A, regulator of programmed cell death)
- EXT1 (exostosin glycosyltransferase 1)
- F3 (coagulation factor III, tissue factor)
- FGFBP1 (fibroblast growth factor binding protein 1)
- FLG (filaggrin)
- FOSL1 (FOS like 1, AP-1 transcription factor subunit)
- FRMD6 (FERM domain containing 6)
- GJB3 (gap junction protein beta 3)
- GJB4 (gap junction protein beta 4)
- GJB5 (gap junction protein beta 5)
- GPR39 (G protein-coupled receptor 39)
- GPR87 (G protein-coupled receptor 87)
- HNRNPA1P33 (heterogeneous nuclear ribonucleoprotein A1 pseudogene 33)
- HRH1 (histamine receptor H1)
- IFNE (interferon epsilon)
- IFNWP19 (interferon omega 1 pseudogene 19)
- IGFBP6 (insulin like growth factor binding protein 6)
- IL1A (interleukin 1 alpha)
- IL20RB (interleukin 20 receptor subunit beta)
- IL36G (interleukin 36 gamma)
- IL36RN (interleukin 36 receptor antagonist)
- INHBA (inhibin subunit beta A)
- ITGA2 (integrin subunit alpha 2)
- ITGA3 (integrin subunit alpha 3)
- IVL (involucrin)
- KPRP (keratinocyte proline rich protein)
- KRT14 (keratin 14)
- KRT15 (keratin 15)
- KRT16 (keratin 16)
- KRT17 (keratin 17)
- KRT33B (keratin 33B)
- KRT34 (keratin 34)
- KRT6A (keratin 6A)
- KRT6B (keratin 6B)
- KRT6C (keratin 6C)
- KRT7 (keratin 7)
- KRT78 (keratin 78)
- KRT80 (keratin 80)
- LAMB3 (laminin subunit beta 3)
- LAMC2 (laminin subunit gamma 2)
- LCE3D (late cornified envelope 3D)
- LY6D (lymphocyte antigen 6 family member D)
- MET (MET proto-oncogene, receptor tyrosine kinase)
- MMP1 (matrix metallopeptidase 1)
- MMP10 (matrix metallopeptidase 10)
- MMP3 (matrix metallopeptidase 3)
- MYOF (myoferlin)
- NLRP10 (NLR family pyrin domain containing 10)
- OSMR (oncostatin M receptor)
- PADI1 (peptidyl arginine deiminase 1)
- PLAU (plasminogen activator, urokinase)
- PNLIPRP3 (pancreatic lipase related protein 3)
- PSG4 (pregnancy specific beta-1-glycoprotein 4)
- PSORS1C1 (psoriasis susceptibility 1 candidate 1)
- PTGES (prostaglandin E synthase)
- PTHLH (parathyroid hormone like hormone)
- RAET1G (retinoic acid early transcript 1G)
- RAET1L (retinoic acid early transcript 1L)
- RNASE7 (ribonuclease A family member 7)
- S100A16 (S100 calcium binding protein A16)
- S100A2 (S100 calcium binding protein A2)
- S100A3 (S100 calcium binding protein A3)
- SBSN (suprabasin)
- SCEL (sciellin)
- SDC4 (syndecan 4)
- SERPINB13 (serpin family B member 13)
- SERPINB2 (serpin family B member 2)
- SERPINB3 (serpin family B member 3)
- SERPINB4 (serpin family B member 4)
- SERPINB7 (serpin family B member 7)
- SERPINE1 (serpin family E member 1)
- SNAI2 (snail family transcriptional repressor 2)
- SPRR1B (small proline rich protein 1B)
- SPRR2D (small proline rich protein 2D)
- SPRR2E (small proline rich protein 2E)
- SRPX2 (sushi repeat containing protein X-linked 2)
- TNC (tenascin C)
- TRIM16 (tripartite motif containing 16)
- TRIM29 (tripartite motif containing 29)
- UCN2 (urocortin 2)
- VEGFC (vascular endothelial growth factor C)
- WFDC5 (WAP four-disulfide core domain 5)
